Organism: Canis lupus familiaris
Source: Gene Ontology annotations
Aspect: biological process
Evidence codes: IEA electronic annotation

Genes annotated directly (3):
- NOTCH2 (notch receptor 2): involved in, IEA
- CITED2 (Cbp/p300 interacting transactivator with Glu/Asp rich carboxy-terminal domain 2): involved in, IEA
- NOTCH1 (notch receptor 1): involved in, IEA

GO term: left/right axis specification
The establishment, maintenance and elaboration of the left/right axis. The left/right axis is defined by a line that runs orthogonal to both the anterior/posterior and dorsal/ventral axes. Each side is defined from the viewpoint of the organism rather of the observer (as per anatomical axes).
Identifier: GO:0070986
Synonyms: left-right axis specification
Parent terms: is a axis specification; part of left/right pattern formation
